# gsk3beta

Organism: Homo sapiens
Source: Harmonizome dataset GeneRIF Biological Term Annotations
Set type: biological term
Association: gene-biological term associations from literature-supported statements describing functions of genes
Measurement: association by literature curation

Genes (204):
RACK1, RICTOR, ATM, GSK3B, AJUBA, LRP6, NR3C1, NCOA1, CRP, EPO, BCL2L12, PIK3CA, LEP, CAPN2, XIAP, FBLIM1, FOXO4, ARHGEF7, PDX1, CDH11, MAPK14, RELA, NTN1, KLF6, YWHAZ,
IL10, DYRK1B, FZD7, HOXA7, PTTG1, PIN1, MYB, MAPK3, SNCAIP, SUFU, VHL, MTOR, ITGA2B, CREB3, CLASP2, TUBGCP5, PMS2, RELB, DISC1, LRP8, HDAC6, LRP5, VDAC2, FBXW7, PPME1,
AXIN1, NFE2L2, DPYSL2, TNF, AURKAIP1, IGF1R, ZEB1, TNFSF11, MAP3K1, KRAS, CREB1, GSK3A, CXCR4, SPHK1, MAPK13, GNAQ, PTK2, PRKAR1A, TLR4, CSF3R, IL1B, MNX1, ROCK2, PCK1, STAT3,
PPP3CB, FCGR3A, FOXO1, SNCA, SMAD3, CDC42, CDKN1A, AR, AURKA, PTPN13, BTRC, CCND2, NDRG1, ITGAV, DEFB4A, NEK2, SNAI1, HRAS, HSF1, SFRP1, APP, MIR199A1, PASK, CTNNB1, VCAN,
PRKCE, P2RX7, CDH2, PDPK1, FAS, AKT1, PRKCZ, GSKIP, SRSF2, CCL5, APLP2, STK38, SPAG5, TUBG1, XPO1, RPS6KB1, FOXO3, BICD1, HSPA5, TXNIP, MMP1, JUN, GLI3, MAP3K11, PSEN1,
MYC, WWOX, HSP90AA1, TP53, MYOG, RXRA, MAPK1, LCMT1, PADI4, HIF1A, NUB1, CSK, TERT, MARK2, JAK2, TGFB1, CCND1, CFLAR, KIDINS220, KLK1, RRAS, RCAN1, PLK1, SIAH1, MAPK9,
CCND3, BACE1, CDK5R1, SH3GLB1, CD82, RBL2, KLF13, DAB1, NDRG2, RAC1, CDC25A, PDE4B, EGFR, PCDH9, SGK3, BDNF, NR1D1, FZD4, MAP3K4, STK11, ILK, MYBPC3, APC, IL1A, WNT1,
HNF4A, AKT2, VEGFA, JAK1, MAPT, PHF8, TP63, TPPP, ITGA5, PROC, COP1, TBK1, PTEN, PRKCD, AKAP11, ITGB1, PTGS2, PDCD4, NDEL1, FEZ1, CSNK2A1, TRPM8, NFKB1, HFE, EZH2,
SYK, APOE, DACT1, PPP2CA
